# Cataract due to diabetes mellitus

Organism: Homo sapiens
Source: DisGeNET, all sources
Class: Disease or Syndrome

Score below 0.1, mostly text-mined (22):
AKR1B1 SIRT1 CAPN5 CACNA1C CAPN1 CAPN2 CAPN3 GABPA GLRX IL6 MMP9 NFE2L2 PVT1 SORD TGFB1 TP53 BECN1 MALAT1 MIR204 MIR211 MIR214 MIR30A

UMLS: C0011876
